Organism: Drosophila melanogaster
Source: FlyEnrichr library GO Biological Process GeneRIF Predicted zscore
Set type: genes predicted for the term from their co-expression with genes already linked to it

Genes (36):
- 18w (18 wheeler)
- Acn (Acinus)
- Atac2 (Ada2a-containing complex component 2)
- bowl (brother of odd with entrails limited)
- Cbp80 (cap binding protein 80)
- Chro (Chromator)
- ci (cubitus interruptus)
- CtBP (C-terminal Binding Protein)
- Dlish (Dachs ligand with SH3s)
- ec (echinus)
- ed (echinoid)
- emc (extra macrochaetae)
- fj (four-jointed)
- gro (groucho)
- ihog (interference hedgehog)
- Inx2 (Innexin 2)
- Inx3 (Innexin 3)
- Lac (Lachesin)
- Lam (Lamin)
- N (Notch)
- nkd (naked cuticle)
- pod1 (pod1 coronin)
- Psi (P-element somatic inhibitor)
- pzg (putzig)
- robo2 (roundabout 2)
- shg (shotgun)
- sinu (sinuous)
- Src42A (Src oncogene at 42A)
- tara (taranis)
- tgo (tango)
- Tollo (tollo)
- trn (tartan)
- wg (wingless)
- wls (wntless)
- Wnt5 (Wnt oncogene analog 5)
- XNP (XNP)

Gene list: eye-antennal disc morphogenesis (GO:0007455)
